# positive regulation of anterograde synaptic vesicle transport

Organism: Danio rerio
Source: Gene Ontology annotations
Aspect: biological process
Evidence codes: IBA biological aspect of ancestor

Any process that activates or increases the frequency, rate or extent of anterograde synaptic vesicle transport.

Genes annotated directly (1):
- borcs5 (BLOC-1 related complex subunit 5): involved in, IBA

Identifier: GO:1903744
Synonyms: up regulation of anterograde synaptic vesicle transport; up-regulation of anterograde synaptic vesicle transport; upregulation of anterograde synaptic vesicle transport
Parent terms: is a positive regulation of vesicle transport along microtubule; is a positive regulation of synaptic vesicle transport; is a regulation of anterograde synaptic vesicle transport
Regulates: positively regulates anterograde synaptic vesicle transport
